# Centrosome maturation

Organism: Homo sapiens
Source: Harmonizome dataset Reactome Pathways 2024
Set type: pathway
Association: protein-pathway associations from curated pathways
Measurement: association by literature curation

Genes (81):
- DCTN3 (dynactin subunit 3)
- OFD1 (OFD1 centriole and centriolar satellite protein)
- TUBGCP6 (tubulin gamma complex component 6)
- MAPRE1 (microtubule associated protein RP/EB family member 1)
- DYNC1I2 (dynein cytoplasmic 1 intermediate chain 2)
- CEP70 (centrosomal protein 70)
- ACTR1A (actin related protein 1A)
- CDK11A (cyclin dependent kinase 11A)
- TUBGCP3 (tubulin gamma complex component 3)
- HSP90AA1 (heat shock protein 90 alpha family class A member 1)
- CEP131 (centrosomal protein 131)
- CPAP (centrosome assembly and centriole elongation protein)
- CEP63 (centrosomal protein 63)
- SFI1 (SFI1 centrin binding protein)
- CDK11B (cyclin dependent kinase 11B)
- SDCCAG8 (SHH signaling and ciliogenesis regulator SDCCAG8)
- CEP290 (centrosomal protein 290)
- NME7 (NME/NM23 family member 7)
- YWHAG (tyrosine 3-monooxygenase/tryptophan 5-monooxygenase activation protein gamma)
- CKAP5 (cytoskeleton associated protein 5)
- CLASP1 (cytoplasmic linker associated protein 1)
- MZT2A (mitotic spindle organizing protein 2A)
- PLK4 (polo like kinase 4)
- ALMS1 (ALMS1 centrosome and basal body associated protein)
- PLK1 (polo like kinase 1)
- TUBA4A (tubulin alpha 4a)
- HAUS7 (HAUS augmin like complex subunit 7)
- DCTN1 (dynactin subunit 1)
- TUBG1 (tubulin gamma 1)
- MZT1 (mitotic spindle organizing protein 1)
- PRKACA (protein kinase cAMP-activated catalytic subunit alpha)
- CSNK1D (casein kinase 1 delta)
- CEP41 (centrosomal protein 41)
- CEP250 (centrosomal protein 250)
- CEP152 (centrosomal protein 152)
- CEP164 (centrosomal protein 164)
- TUBB4A (tubulin beta 4A class IVa)
- SSNA1 (SS nuclear autoantigen 1)
- CSNK1E (casein kinase 1 epsilon)
- CDK1 (cyclin dependent kinase 1)
- TUBA1A (tubulin alpha 1a)
- DYNC1H1 (dynein cytoplasmic 1 heavy chain 1)
- TUBGCP4 (tubulin gamma complex component 4)
- PRKAR2B (protein kinase cAMP-dependent type II regulatory subunit beta)
- NINL (ninein like)
- PPP2R1A (protein phosphatase 2 scaffold subunit Aalpha)
- CEP192 (centrosomal protein 192)
- HAUS2 (HAUS augmin like complex subunit 2)
- TUBB (tubulin beta class I)
- CEP135 (centrosomal protein 135)
- AKAP9 (A-kinase anchoring protein 9)
- PCNT (pericentrin)
- NEK2 (NIMA related kinase 2)
- CEP43 (centrosomal protein 43)
- CEP76 (centrosomal protein 76)
- HAUS4 (HAUS augmin like complex subunit 4)
- TUBB4B (tubulin beta 4B class IVb)
- CCP110 (centriolar coiled-coil protein 110)
- PCM1 (pericentriolar material 1)
- TUBGCP5 (tubulin gamma complex component 5)
- CEP72 (centrosomal protein 72)
- NDE1 (nudE neurodevelopment protein 1)
- YWHAE (tyrosine 3-monooxygenase/tryptophan 5-monooxygenase activation protein epsilon)
- DCTN2 (dynactin subunit 2)
- CEP78 (centrosomal protein 78)
- HAUS1 (HAUS augmin like complex subunit 1)
- MZT2B (mitotic spindle organizing protein 2B)
- HAUS8 (HAUS augmin like complex subunit 8)
- DYNLL1 (dynein light chain LC8-type 1)
- ODF2 (outer dense fiber of sperm tails 2)
- HAUS3 (HAUS augmin like complex subunit 3)
- TUBG2 (tubulin gamma 2)
- PAFAH1B1 (platelet activating factor acetylhydrolase 1b regulatory subunit 1)
- HAUS6 (HAUS augmin like complex subunit 6)
- CNTRL (centriolin)
- HAUS5 (HAUS augmin like complex subunit 5)
- CDK5RAP2 (CDK5 regulatory subunit associated protein 2)
- NEDD1 (NEDD1 gamma-tubulin ring complex targeting factor)
- TUBGCP2 (tubulin gamma complex component 2)
- CETN2 (centrin 2)
- CEP57 (centrosomal protein 57)

Link: https://reactome.org/PathwayBrowser/#/R-HSA-380287
